Organism: Homo sapiens
Source: miEAA, miRTarBase mature

microRNAs (5):
hsa-miR-24-3p, hsa-miR-1-3p, hsa-miR-124-3p, hsa-miR-378a-3p, hsa-miR-132-3p

microRNA set: CSTF3
